GO term: basal part of cell
Species: Caenorhabditis elegans
Database: Gene Ontology annotations
Description: The region of a cell situated near the base. For example, in a polarized epithelial cell, the basal surface rests on the basal lamina that separates the epithelium from other tissue.
Identifier: GO:0045178
Parent terms: is a cellular anatomical structure
Child terms with annotated genes: basal plasma membrane (60); basal cortex (3)
Aspect: cellular component
Evidence codes: IDA direct assay

Genes annotated directly (4):
- maa-1 (ACB domain-containing protein): located in, IDA PMID:16870706
- myrf-1 (Myelin regulatory factor homolog 1, N-terminal): located in, IDA PMID:21989027
- par-3 (PDZ domain-containing protein;Partitioning defective protein 3): located in, IDA PMID:11807031
- nid-1 (Nidogen): located in, IDA PMID:11071916

Further genes annotated to more specific terms (63):
- abts-2 (Bicarbonate transporter-like transmembrane domain-containing protein)
- abts-3 (Bicarbonate transporter-like transmembrane domain-containing protein)
- alx-1 (Apoptosis-linked gene 2-interacting protein X 1)
- aqp-1 (Aquaporin)
- aqp-2 (Aquaporin-9)
- aqp-3 (Aquaporin-3)
- aqp-7 (Aquaporin-9)
- aqp-8 (Aquaporin-9)
- arf-6 (ADP-ribosylation factor 6)
- cdf-1 (Cation diffusion facilitator family protein 1;Zinc transporter 1)
- cdh-3 (Cadherin-3)
- cls-1 (Protein CLASP-1)
- cls-2 (Protein CLASP-2;TOG domain-containing protein)
- cls-3 (Protein CLASP-3)
- cnnm-1 (Metal transporter cnnm-1)
- cnnm-3 (Metal transporter cnnm-3)
- cnt-1 (ANK_REP_REGION domain-containing protein;Arf-GAP with coiled-coil, ANK repeat and PH domain-containing protein 2;Truncated cnt-1)
- cpna-1 (Copine family protein 1)
- dgn-1 (Dystroglycan 1)
- dsc-4 (Microsomal triglyceride transfer protein homolog)
- egl-19 (Voltage-dependent L-type calcium channel subunit alpha)
- F21G4.1 (Solute carrier organic anion transporter family member)
- F47E1.2 (Solute carrier organic anion transporter family member)
- F47E1.4 (Solute carrier organic anion transporter family member)
- F53B1.8 (Solute carrier organic anion transporter family member)
- fdgt-1 (Facilitated glucose transporter protein 1)
- frm-2 (Moesin/ezrin/radixin homolog 1)
- gtl-2 (LSDAT_euk domain-containing protein)
- hmit-1.2 (Proton myo-inositol cotransporter hmit-1.2)
- itx-1 (InTestinal NeureXin-like)
- K02G10.5 (Solute carrier organic anion transporter family member)
- kqt-3 (Potassium voltage-gated channel subfamily KQT member 1)
- let-23 (Receptor tyrosine-protein kinase let-23;receptor protein-tyrosine kinase)
- let-413 (PDZ domain-containing protein;Protein Scribble homolog let-413)
- lgl-1 (Lethal giant larvae homologue 2 domain-containing protein)
- lin-18 (Inactive tyrosine-protein kinase RYK)
- lin-7 (Protein lin-7 homolog)
- mig-14 (Protein wntless homolog)
- mrp-5 (Multidrug resistance-associated protein 5)
- num-1 (Numb-related protein 1;PID domain-containing protein)
- orai-1 (Protein orai)
- pat-12 (Protein pat-12)
- pat-3 (Integrin beta pat-3)
- pat-4 (Integrin-linked protein kinase homolog pat-4)
- pat-6 (Paralyzed arrest at two-fold protein 6)
- pbo-4 (Na(+)/H(+) exchanger protein 7)
- slc-17.1 (Sialin)
- slcf-1 (MFS domain-containing protein)
- sulp-2 (STAS domain-containing protein)
- sulp-8 (STAS domain-containing protein)
- sup-17 (Disintegrin and metalloproteinase domain-containing protein 10 homolog)
- tat-1 (Phospholipid-transporting ATPase tat-1)
- toca-1 (Transducer of Cdc42-dependent actin assembly protein 1 homolog)
- tsp-14 (Tetraspanin-14)
- tsp-21 (Tetraspanin-21)
- unc-115 (Actin-binding lim zn-finger protein limatin involved in axon guidance)
- unc-2 (Voltage-dependent calcium channel type A subunit alpha-1)
- unc-64 (Syntaxin-1A homolog)
- unc-97 (LIM domain-containing protein unc-97)
- vang-1 (Vang-like protein)
- Y32F6B.1 (Solute carrier organic anion transporter family member)
- Y70G10A.3 (Solute carrier organic anion transporter family member)
- zmp-1 (Matrix metalloproteinase-A)
